small nucleolar ribonucleoprotein complex
Homo sapiens, Harmonizome dataset COMPARTMENTS Text-mining Protein Localization Evidence Scores

A ribonucleoprotein complex that contains an RNA molecule of the small nucleolar RNA (snoRNA) family and associated proteins. Most are involved in a step of processing of rRNA: cleavage, 2'-O-methylation, or pseudouridylation. The majority, though not all, fall into one of two classes, box C/D type or box H/ACA type. (Gene Ontology, GO_0005732)

Set type: cellular component
Association: protein-cellular component associations from automated text-mining of biomedical literature
Measurement: association by text-mining

Genes (118):
NOP58, NHP2, NOP56, FBLL1, RUVBL2, DKC1, PIH1D1, NOP10, PUS7, RRP9, PHAX, RPP38, NOLC1, ZNHIT3, RPP30, SHQ1, MPHOSPH10, POP4, RPP25, POP5, RPP21, BMS1, RPAP3, MIR215, USPL1,
PDCD11, SLA, UTP3, TARBP1, RPP40, URB2, AQR, RUVBL1, TTI1, CBS, SRSF5, UTP6, NUFIP1, RPL7A, SNU13, RCL1, NUCLEOLIN, MIR27B, DDX19B, RPP14, EXOSC5, UTP20, HEBP2, COIL, UTP18,
SNRPA1, RPL7, RPL41, SKIC2, MIR31, PARP3, CCNB2, STPG1, SRPK2, XPO1, ATP6V0B, EXOSC8, XRN2, ZCCHC7, HNRNPDL, DOK1, HNRNPC, RNASEH2A, C1D, NOL3, TERT, SF3A1, DROSHA, SECISBP2, RPL6,
NCBP1, GEMIN4, SMG1, STRAP, HSP90AA1, EBNA1BP2, BCAT2, BCAT1, TGS1, SYMPK, SNRNP200, NCBP2, UBTF, PPAN, RNASET2, LSM4, RPL14, HTR2C, SRPK1, DDX20, TERF2, PARP2, SIK1, DAND5, TXNL4B,
POLI, AK6, PRMT5, ADAR, KLHL27, DDX21, NPB, RBSN, KHDRBS1, PRMT1, MGAM, SUMO3, SUMO2, ALLC, SERPINA4, DICER1, RNASE1, IFNA1
